# GOBP_MITOCHONDRIAL_MEMBRANE_ORGANIZATION

Organism: Mus musculus
Source: MSigDB 2026.2.Mm, GO biological process

mitochondrial membrane organization

Members (64):
Adck1 Afg3l1 Afg3l2 Agk Apoo Apool Bax Bcs1l Bid Chchd10 Chchd3 Chchd6 Cibar1 Cln8 Cox18 Cstad Dnajc11 Fam210a Ghitm Gm45799 Immt Letm1 Maip1 Mfn2 Micos10
Micos13 Micu1 Moap1 Mtch1 Mtch2 Mtfp1 Mtx1 Mtx2 Mtx3 Myc Ndufa13 Nme3 Oma1 Opa1 Oxa1l Pex5 Pink1 Plscr3 Prelid3b Romo1 Samm50 Slc25a46 Snca Stard7 Tafazzin
Timm10 Timm13 Timm22 Timm29 Timm50 Timm8a1 Timm9 Tmem11 Tmem126a Tomm22 Tomm40 Tomm70a Trmt10b Uqcc3

Exact source: GO:0007006
